# embryonic hemopoiesis

Organism: Gallus gallus
Source: Gene Ontology annotations
Aspect: biological process
Evidence codes: IEA electronic annotation

The stages of blood cell formation that take place within the embryo.

Genes annotated directly: involved in, IEA (7):
- ATF4 (activating transcription factor 4)
- BLOC1S2 (biogenesis of lysosomal organelles complex 1 subunit 2)
- KDR (kinase insert domain receptor)
- KIT (KIT proto-oncogene, receptor tyrosine kinase)
- KMT2A (lysine methyltransferase 2A)
- TPO (thyroid peroxidase)
- ZFPM1 (zinc finger protein, FOG family member 1)

Further genes annotated to more specific terms (1):
- ACE (angiotensin I converting enzyme)

Identifier: GO:0035162
Synonyms: embryonic haematopoiesis; embryonic haemopoiesis; embryonic hematopoiesis
Parent terms: is a hemopoiesis; is a embryonic organ development
Child terms with annotated genes: primitive hemopoiesis (1)
